# branchiootic syndrome 3

Organism: Rattus norvegicus
Source: Alliance of Genome Resources disease annotations
Evidence codes: IEA electronic annotation

A branchiootic syndrome that has material basis in heterozygous mutation in the SIX1 gene on chromosome 14q23.

Associated genes (1):
- Six1 (SIX homeobox 1): implicated via orthology, IEA based on SIX1 (Hsa)

Identifier: DOID:0061210
Synonyms: BOS3; BO Syndrome 3
Parent terms: is a autosomal dominant disease; is a branchiootic syndrome
